Organism: Homo sapiens
Source: Harmonizome dataset GO Biological Process Annotations 2015 (part 1 of 2)
Set type: biological process

Genes (3371):
AAMDC, AATF, ABCA2, ABCG1, ABHD14B, ABL1, ABLIM1, ABLIM2, ABLIM3, ABRA, ABT1, ACAD8, ACOD1, ACTL6A, ACTL6B, ACTN1, ACTN2, ACTN4, ACTR5, ACTR8, ACVR1, ACVR1B, ACVR2A, ACVR2B, ACVRL1,
ADAM8, ADCYAP1, ADIPOQ, ADIRF, ADNP, ADNP2, ADRB2, AEBP1, AEBP2, AFAP1L2, AFF1, AFF2, AFF3, AFF4, AGER, AGO1, AGO2, AGRN, AGT, AGTR2, AHCTF1, AHCYL1, AHI1, AHNAK, AHR,
AHRR, AICDA, AIM2, AIP, AIRE, AJUBA, AKAP17A, AKIRIN2, AKNA, AKT1, ALK, ALKBH4, ALX1, ALX3, ALX4, ALYREF, AMH, ANHX, ANKAR, ANKRA2, ANKRD1, ANKRD2, ANKRD30A, ANKRD33, ANKRD42,
ANKRD49, ANP32A, ANXA3, ANXA4, APBB1, APBB2, APBB3, APEX1, APOBEC1, APOBEC3F, APOBEC3G, APOBEC3H, APP, AR, ARF4, ARGFX, ARGLU1, ARHGAP22, ARHGAP35, ARHGEF11, ARHGEF2, ARID1A, ARID1B, ARID2, ARID3A,
ARID3B, ARID3C, ARID4A, ARID4B, ARID5A, ARID5B, ARL2BP, ARMCX3, ARNT, ARNT2, ARRB1, ARRB2, ARX, ASCC1, ASCC2, ASCC3, ASCL1, ASCL2, ASCL3, ASCL4, ASF1A, ASF1B, ASH1L, ASH2L, ASXL1,
ASXL2, ASXL3, ATAD2, ATAD2B, ATF1, ATF2, ATF3, ATF4, ATF5, ATF6, ATF6B, ATF7, ATF7IP, ATF7IP2, ATMIN, ATN1, ATOH1, ATOH7, ATOH8, ATP1B4, ATP2B4, ATP8B1, ATRX, ATXN1, ATXN1L,
ATXN3, ATXN3L, ATXN7, ATXN7L3, AURKB, AXIN1, BACH1, BACH2, BAG4, BAHD1, BAMBI, BANP, BARD1, BARHL1, BARHL2, BARX1, BARX2, BASP1, BATF, BATF2, BATF3, BAZ1A, BAZ1B, BAZ2A, BAZ2B,
BBS7, BBX, BCAS3, BCDIN3D, BCL10, BCL11A, BCL11B, BCL2L12, BCL3, BCL6, BCL6B, BCL7A, BCL9, BCL9L, BCLAF1, BCOR, BCORL1, BDP1, BEND6, BEX1, BHLHA15, BHLHA9, BHLHE22, BHLHE23, BHLHE40,
BHLHE41, BIRC2, BIRC5, BLM, BLOC1S2, BLZF1, BMAL1, BMAL2, BMP10, BMP15, BMP2, BMP3, BMP4, BMP5, BMP6, BMP7, BMP8A, BMP8B, BMPR1A, BMPR1B, BMPR2, BNC1, BNC2, BPTF, BRCA1,
BRCA2, BRD2, BRD3, BRD4, BRD7, BRD8, BRD9, BRDT, BRF1, BRF2, BRIP1, BRMS1, BRMS1L, BRPF1, BRWD1, BRWD3, BSX, BTAF1, BTF3, BTG1, BTG2, BTK, BTRC, BUD23, BUD31,
BZW1, C14orf39, C1D, C1QBP, CA9, CACTIN, CALCA, CALCOCO1, CALR, CAMK1, CAMK1D, CAMK2A, CAMK2D, CAMK4, CAMKK2, CAMTA1, CAMTA2, CAND1, CAND2, CAPN15, CAPN3, CAPRIN2, CARD11, CARD14, CARF,
CARHSP1, CARM1, CASK, CASP8AP2, CASZ1, CAT, CAV1, CAVIN1, CAVIN4, CBFA2T2, CBFA2T3, CBFB, CBL, CBX1, CBX2, CBX3, CBX4, CBX5, CBX6, CBX7, CBX8, CBY1, CC2D1A, CC2D1B, CCAR1,
CCAR2, CCDC59, CCDC62, CCDC85B, CCL3, CCL5, CCN1, CCNA1, CCNA2, CCNB1, CCNC, CCND1, CCNE1, CCNH, CCNK, CCNL1, CCNL2, CCNQ, CCNT1, CCNT2, CD28, CD36, CD38, CD3D, CD40,
CD80, CD86, CDC45, CDC5L, CDC6, CDC73, CDCA7, CDCA7L, CDH1, CDH13, CDK1, CDK11A, CDK11B, CDK12, CDK13, CDK2, CDK5, CDK5R1, CDK5RAP2, CDK5RAP3, CDK7, CDK8, CDK9, CDKN1B, CDKN1C,
CDKN2A, CDKN2B, CDON, CDT1, CDX1, CDX2, CDX4, CDYL, CEBPA, CEBPB, CEBPD, CEBPE, CEBPG, CEBPZ, CELA1, CELF1, CELF3, CELF4, CELF6, CELSR2, CENPB, CENPF, CENPK, CENPU, CEP290,
CER1, CFLAR, CGA, CGGBP1, CHAF1B, CHCHD3, CHD1, CHD2, CHD3, CHD4, CHD5, CHD6, CHD7, CHD8, CHD9, CHEK1, CHEK2, CHMP1A, CHP1, CHP2, CHRD, CHRDL1, CHTOP, CHUK, CHURC1,
CHURC1-FNTB, CIAO1, CIAO3, CIART, CIB1, CIC, CIDEA, CIDEC, CIITA, CIPC, CIRSR, CITED1, CITED2, CITED4, CKAP2, CLK1, CLK2, CLK3, CLK4, CLOCK, CLU, CMKLR1, CNBP, CNOT1, CNOT10,
CNOT11, CNOT2, CNOT3, CNOT6, CNOT6L, CNOT7, CNOT8, CNOT9, COL1A1, COMMD1, COMMD10, COMMD2, COMMD3, COMMD4, COMMD5, COMMD6, COMMD7, COMMD8, COMMD9, COPRS, COPS2, COPS5, CPEB3, CPSF4, CRABP2,
CREB1, CREB3, CREB3L1, CREB3L2, CREB3L3, CREB3L4, CREB5, CREBBP, CREBL2, CREBRF, CREBZF, CREG1, CREM, CRIPTO, CRK, CRLF3, CRTC1, CRTC2, CRTC3, CRX, CRY1, CRY2, CRYM, CSDC2, CSDE1,
CSF3, CSNK2A1, CSNK2A2, CSRNP1, CSRNP2, CSRNP3, CSRP3, CTBP1, CTBP2, CTCF, CTCFL, CTDP1, CTDSP1, CTH, CTNNB1, CTNNBIP1, CTNND1, CTNND2, CTR9, CUL2, CUX1, CUX2, CWC22, CXCL10, CXCL8,
CXXC1, CYLD, CYP1B1, CYTL1, DAB2, DAB2IP, DACH1, DACH2, DACT1, DAP, DAPK3, DAXX, DAZAP1, DBP, DBX1, DBX2, DCAF1, DCAF6, DCANP1, DCC, DDI2, DDIT3, DDN, DDR2, DDRGK1,
DDX1, DDX17, DDX20, DDX39B, DDX3X, DDX41, DDX5, DDX54, DEAF1, DEDD, DEDD2, DEK, DENND4A, DEPDC1, DGKQ, DHFR, DHX33, DHX34, DHX36, DICER1, DKK1, DKK3, DLL1, DLL4, DLX1,
DLX2, DLX3, DLX4, DLX5, DLX6, DMAP1, DMBX1, DMRT1, DMRT2, DMRT3, DMRTA1, DMRTA2, DMRTB1, DMRTC2, DMTF1, DNAJA3, DNAJB5, DNAJC17, DNAJC2, DNM2, DNMT1, DNMT3A, DNMT3B, DNMT3L, DNTTIP1,
DNTTIP2, DOT1L, DPF1, DPF2, DPF3, DPPA2, DPPA4, DPRX, DPY30, DR1, DRAP1, DRD2, DRD3, DRGX, DROSHA, DSG4, DTX1, DUSP22, DUSP26, DUX1, DUX4L4, DUXA, DVL1, DVL2, DVL3,
DYNLL1, DYRK1A, DYRK1B, E2F1, E2F2, E2F3, E2F4, E2F5, E2F6, E2F7, E2F8, E4F1, EAF1, EAF2, EAPP, EBF1, EBF2, EBF3, EBF4, ECD, ECM1, ECSIT, EDA, EDA2R, EDF1,
EDN1, EDNRB, EDRF1, EED, EEF1A1, EEF1D, EFCAB6, EFEMP1, EFNA1, EGF, EGFR, EGLN1, EGLN2, EGLN3, EGR1, EGR2, EGR3, EGR4, EHF, EHMT1, EHMT2, EID1, EID2, EID2B, EID3,
EIF2A, EIF2AK2, EIF2AK3, EIF4A2, ELANE, ELAVL2, ELF1, ELF2, ELF3, ELF4, ELF5, ELK1, ELK3, ELK4, ELL, ELL2, ELL3, ELOA, ELOA2, ELOA3BP, ELOA3DP, ELOB, ELOC, ELOF1, ELP1,
ELP2, ELP3, ELP4, ELP5, ELP6, EMSY, EMX1, EMX2, EN1, EN2, ENG, ENO1, ENY2, EOMES, EP300, EPAS1, EPC1, EPC2, EPCAM, EPHA5, EPO, ERBB2, ERBB4, ERC1, ERCC2,
ERCC3, ERCC6, EREG, ERF, ERG, ERN1, ERN2, ESF1, ESR1, ESR2, ESRP1, ESRP2, ESRRA, ESRRB, ESRRG, ESX1, ETS1, ETS2, ETV1, ETV2, ETV3, ETV3L, ETV4, ETV5, ETV6,
ETV7, EVX1, EVX2, EWSR1, EYA1, EYA2, EYA3, EYA4, EZH1, EZH2, F2R, F2RL1, FABP4, FADD, FADS1, FAM120B, FAM170A, FASLG, FASTK, FBXO5, FBXW11, FBXW7, FCN3, FER, FERD3L,
FEV, FEZF1, FEZF2, FGF1, FGF10, FGF2, FGF23, FGF4, FGF8, FGF9, FGFR1, FGFR2, FGFR3, FHIT, FHL2, FHL5, FHOD1, FIGLA, FIZ1, FLCN, FLI1, FLII, FLNA, FNIP1, FNIP2,
FOS, FOSB, FOSL1, FOSL2, FOXA1, FOXA2, FOXA3, FOXB1, FOXB2, FOXC1, FOXC2, FOXD1, FOXD2, FOXD3, FOXD4, FOXD4L1, FOXD4L3, FOXD4L4, FOXD4L5, FOXD4L6, FOXE1, FOXE3, FOXF1, FOXF2, FOXG1,
FOXH1, FOXI1, FOXI2, FOXI3, FOXJ1, FOXJ2, FOXJ3, FOXK1, FOXK2, FOXL1, FOXL2, FOXM1, FOXN1, FOXN2, FOXN3, FOXN4, FOXO1, FOXO3, FOXO4, FOXP1, FOXP2, FOXP3, FOXP4, FOXQ1, FOXR1,
FOXR2, FOXS1, FRYL, FSHB, FST, FSTL1, FSTL3, FUBP1, FUBP3, FUS, FZD1, FZD2, FZD4, FZD5, FZD6, FZD7, FZD8, GABPA, GABPB1, GABPB2, GAL, GALR1, GALR2, GALR3, GAS6,
GAS7, GATA1, GATA2, GATA3, GATA4, GATA5, GATA6, GATAD1, GATAD2A, GATAD2B, GBX1, GBX2, GCFC2, GCG, GCLC, GCM1, GCM2, GDF1, GDF2, GDF5, GDF6, GDF7, GDF9, GDNF, GFI1,
GFI1B, GLI1, GLI2, GLI3, GLI4, GLIS1, GLIS2, GLIS3, GLMP, GLO1, GLRX2, GMCL1, GMEB1, GMEB2, GMNN, GNL3, GON4L, GPBP1, GPBP1L1, GPER1, GPS2, GREM1, GREM2, GRHL1, GRHL2,
GRHL3, GRIN1, GRIP1, GRM5, GSC, GSC2, GSK3A, GSK3B, GSX1, GSX2, GTF2A1, GTF2A1L, GTF2A2, GTF2B, GTF2E1, GTF2E2, GTF2F1, GTF2F2, GTF2H1, GTF2H3, GTF2H4, GTF2H5, GTF2I, GTF2IRD1, GTF2IRD2,
GTF2IRD2B, GTF3A, GTPBP1, GZF1, H1-5, H2AZ1, HABP4, HACE1, HAND1, HAND2, HAS3, HAT1, HAX1, HBE1, HBP1, HBZ, HCFC1, HCFC2, HCK, HDAC1, HDAC10, HDAC11, HDAC2, HDAC3, HDAC4,
HDAC5, HDAC6, HDAC7, HDAC8, HDAC9, HDGF, HDGFL1, HEATR1, HELLS, HELT, HELZ2, HES1, HES2, HES3, HES4, HES5, HES6, HES7, HESX1, HEXB, HEXIM1, HEXIM2, HEY1, HEY2, HEYL,
HFE, HGF, HHEX, HIC1, HIC2, HIF1A, HIF1AN, HIF3A, HINFP, HINT1, HIP1, HIPK1, HIPK2, HIPK3, HIRA, HIVEP1, HIVEP2, HIVEP3, HJV, HLF, HLTF, HLX, HMBOX1, HMG20A, HMG20B,
HMGA1, HMGA2, HMGB1, HMGB2, HMGB3, HMGB4, HMGN1, HMGN5, HMGXB4, HMOX1, HMX1, HMX2, HMX3, HNF1A, HNF1B, HNF4A, HNF4G, HNRNPA2B1, HNRNPAB, HNRNPD, HNRNPDL, HNRNPF, HNRNPH1, HNRNPK, HNRNPLL,
HNRNPUL1, HOMEZ, HOPX, HOXA1, HOXA10, HOXA11, HOXA13, HOXA2, HOXA3, HOXA4, HOXA5, HOXA6, HOXA7, HOXA9, HOXB1, HOXB13, HOXB2, HOXB3, HOXB4, HOXB5, HOXB6, HOXB7, HOXB8, HOXB9, HOXC10,
HOXC11, HOXC12, HOXC13, HOXC4, HOXC5, HOXC6, HOXC8, HOXC9, HOXD1, HOXD10, HOXD11, HOXD12, HOXD13, HOXD3, HOXD4, HOXD8, HOXD9, HP1BP3, HPN, HR, HRAS, HRG, HSBP1, HSF1, HSF2,
HSF4, HSF5, HSPA5, HSPA8, HTATIP2, HTATSF1, HYAL2, ICAM1, ICE1, ICE2, ICMT, ID1, ID2, ID3, ID4, IFI16, IFI27, IFITM3, IFNA2, IFNAR2, IFNB1, IFNG, IFNK, IFNL1, IFT57,
IFT74, IGBP1, IGF1, IGF1R, IGF2, IGHMBP2, IGSF1, IHH, IKBKB, IKBKG, IKZF1, IKZF2, IKZF3, IKZF4, IKZF5, IL10, IL11, IL16, IL17A, IL17F, IL1A, IL1B, IL2, IL23A, IL25,
IL26, IL31RA, IL33, IL4, IL5, IL6, ILF2, ILF3, ILK, ING1, ING2, ING3, ING4, ING5, INHBA, INO80, INO80B, INO80C, INO80D, INO80E, INPP5K, INS, INSIG1, INSIG2, INSM1,
INSM2, INSR, IRAK1, IRAK1BP1, IRAK2, IRAK3, IRF1, IRF2, IRF2BP1, IRF2BP2, IRF2BPL, IRF3, IRF4, IRF5, IRF6, IRF7, IRF8, IRF9, IRX1, IRX2, IRX3, IRX4, IRX5, IRX6, ISL1,
ISL2, ISX, ITCH, ITGA6, ITGA8, ITGB1BP1, ITGB2, ITGB3BP, IWS1, JADE1, JAG1, JAK2, JAK3, JARID2, JAZF1, JDP2, JMJD1C, JMJD6, JMY, JUN, JUNB, JUND, JUP, KANK1, KANK2,
KAT2A, KAT2B, KAT5, KAT6A, KAT6B, KAT7, KAT8, KCNIP3, KCTD1, KDM1A, KDM1B, KDM2A, KDM2B, KDM3A, KDM3B, KDM4A, KDM4B, KDM4C, KDM4D, KDM4E, KDM5A, KDM5B, KDM5C, KDM6B, KDM7A,
KDM8, KEAP1, KHDRBS1, KHDRBS2, KHDRBS3, KHSRP, KIT, KLF1, KLF10, KLF11, KLF12, KLF13, KLF15, KLF16, KLF17, KLF2, KLF3, KLF4, KLF5, KLF6, KLF7, KLF8, KLF9, KLHL31, KMT2A,
KMT2B, KMT2C, KMT2D, KMT2E, KMT5A, KMT5B, KMT5C, KPNA6, KRABD1, KRABD2, KRABD4, KRABD5, KRAS, L3MBTL1, L3MBTL2, L3MBTL3, L3MBTL4, LANCL2, LBH, LBX1, LBX2, LCOR, LCORL, LDB1, LDB2,
LEF1, LEFTY1, LEO1, LEP, LEUTX, LGR4, LHX1, LHX2, LHX3, LHX4, LHX5, LHX6, LHX8, LHX9, LIF, LILRB1, LIMD1, LIMS1, LIN28A, LIN28B, LIN54, LITAF, LMCD1, LMNTD2, LMO1,
LMO2, LMO3, LMO4, LMX1A, LMX1B, LOXL2, LOXL3, LPIN1, LPIN2, LPIN3, LPXN, LRIF1, LRP5, LRP6, LRP8, LRPPRC, LRRFIP1, LTF, LUM, LYL1, LZTR1, LZTS1, MACC1, MACROH2A1, MACROH2A2,
MAD2L2, MAEL, MAF, MAF1, MAFA, MAFB, MAFF, MAFG, MAFK, MAGEA1, MAGED1, MAGOH, MAK, MALT1, MAML1, MAML2, MAML3, MAMLD1, MAMSTR, MAP2K1, MAP2K3, MAP2K5, MAP2K6, MAP3K10, MAP3K13,
MAP3K2, MAP3K7, MAP3K9, MAPK1, MAPK10, MAPK11, MAPK12, MAPK13, MAPK14, MAPK15, MAPK3, MAPK7, MAPK8, MAPK8IP1, MAPK9, MAPRE3, MAVS, MAX, MAZ, MBD1, MBD2, MBD3, MBD3L1, MBD3L3, MBD3L4,
MBNL1, MBNL2, MBNL3, MBTD1, MBTPS2, MC1R, MCF2L, MCIDAS, MCRS1, MCTS1, MDFI, MDFIC, MDK, MDM2, MDM4, MEAF6, MECOM, MECP2, MED1, MED10, MED11, MED12, MED12L, MED13, MED13L,
MED14, MED15, MED16, MED17, MED18, MED19, MED20, MED21, MED22, MED23, MED24, MED25, MED26, MED27, MED28, MED29, MED30, MED31, MED4, MED6, MED7, MED8, MED9, MEF2A, MEF2C,
MEF2D, MEGF8, MEIS1, MEIS2, MEIS3, MEN1, MEOX1, MEOX2, MEPCE, MESP1, MESP2, MET, MGA, MICAL2, MID2, MIDEAS, MIER1, MIER2, MIER3, MISO1, MITF, MIXL1, MKX, MLIP, MLLT1,
MLLT10, MLLT11, MLLT3, MLLT6, MLX, MLXIP, MLXIPL, MMP14, MMS19, MNAT1, MNDA, MNT, MNX1, MORF4L1, MORF4L2, MOSPD1, MOV10, MPHOSPH8, MRGBP, MRPL12, MRTFA, MRTFB, MSC, MSGN1, MSL3,
MSRB2, MSTN, MSX1, MSX2, MT3, MTA1, MTA2, MTA3, MTDH, MTERF1, MTERF2, MTERF3, MTERF4, MTF1, MTF2, MTOR, MTPN, MUC1, MUSK, MXD1, MXD3, MXD4, MXI1, MYB, MYBBP1A,
MYBL1, MYBL2, MYC, MYCBP, MYCBP2, MYCL, MYCN, MYDGF, MYF5, MYF6, MYH6, MYNN, MYO6, MYOCD, MYOD1, MYOG, MYPOP, MYRF, MYSM1, MYT1, MYT1L, MZF1, N4BP2L2, NAA15, NAA16,
NAB1, NAB2, NACA, NACC1, NACC2, NAMPT, NANOG, NANOS1, NANOS2, NANOS3, NAT14, NBAS, NCBP1, NCBP2, NCK1, NCK2, NCOA1, NCOA2, NCOA3, NCOA4, NCOA5, NCOA6, NCOA7, NCOR1, NCOR2,
NDN, NDP, NDUFA13, NEDD4, NEDD4L, NEDD8, NEK4, NELFA, NELFB, NELFCD, NELFE, NEO1, NEUROD1, NEUROD2, NEUROD4, NEUROD6, NEUROG1, NEUROG2, NEUROG3, NFAM1, NFAT5, NFATC1, NFATC2, NFATC2IP, NFATC3,
NFATC4, NFE2, NFE2L1, NFE2L2, NFE2L3, NFE4, NFIA, NFIB, NFIC, NFIL3, NFIX, NFKB1, NFKB2, NFKBIA, NFKBIB, NFKBID, NFKBIL1, NFKBIZ, NFRKB, NFX1, NFXL1, NFYA, NFYB, NFYC, NGF,
NHLH1, NHLH2, NIF3L1, NIPBL, NKAP, NKRF, NKX1-2, NKX2-1, NKX2-2, NKX2-3, NKX2-4, NKX2-5, NKX2-6, NKX2-8, NKX3-1, NKX3-2, NKX6-1, NKX6-2, NKX6-3, NLK, NLRC3, NLRC4, NLRC5, NLRP12, NLRP3,
NMI, NOBOX, NOC2L, NOCT, NOD1, NOD2, NODAL, NOG, NOL11, NONO, NOS1, NOSTRIN, NOTCH1, NOTCH2, NOTCH3, NOTCH4, NOTO, NOVA1, NOVA2, NPAS1, NPAS2, NPAS3, NPAS4, NPAT, NPM1,
NPNT, NR0B1, NR0B2, NR1D1, NR1D2, NR1H2, NR1H3, NR1H4, NR1I2, NR1I3, NR2C1, NR2C2, NR2E1, NR2E3, NR2F1, NR2F2, NR2F6, NR3C1, NR3C2, NR4A1, NR4A2, NR4A3, NR5A1, NR5A2, NR6A1,
NRARP, NRBF2, NRF1, NRG1, NRIP1, NRIP2, NRL, NSD1, NSD2, NSD3, NSRP1, NTF3, NTRK1, NTRK3, NUCLEOLIN, NUDT16, NUFIP1, NUP62, NUPR1, OAS3, OBI1, OGG1, OGT, OLIG1, OLIG2,
OLIG3, ONECUT1, ONECUT2, ONECUT3, OPRD1, OR7D2, ORC1, ORC2, OSM, OSR1, OSR2, OTP, OTUD7B, OTULIN, OTX1, OTX2, OVOL1, OVOL2, OVOL3, P2RY1, PA2G4, PABPC1, PABPN1, PADI2, PADI4,
PAF1, PAK6, PARK7, PARP1, PARP10, PARP14, PARP15, PATZ1, PAWR, PAX1, PAX2, PAX3, PAX4, PAX5, PAX6, PAX7, PAX8, PAX9, PAXBP1, PAXIP1, PBRM1, PBX1, PBX2, PBX3, PBX4

Gene list: regulation of rna metabolic process
Any process that modulates the frequency, rate or extent of the chemical reactions and pathways involving RNA. (Gene Ontology, GO_0051252)
Link: http://amigo.geneontology.org/amigo/term/GO:0051252
